Set: Cytoplasmic ribosomal proteins
Species: Homo sapiens
Database: Enrichr library BioPlanet 2019
Set type: genes taking part in a curated pathway
Resource: https://tripod.nih.gov/bioplanet/

Genes (108):
- UBA52 (ubiquitin A-52 residue ribosomal protein fusion product 1)
- RPL23 (ribosomal protein L23)
- RPL7A (ribosomal protein L7a)
- MRPL19 (mitochondrial ribosomal protein L19)
- EIF3F (eukaryotic translation initiation factor 3 subunit F)
- RPS29 (ribosomal protein S29)
- XK (X-linked Kx blood group antigen, Kell and VPS13A binding protein)
- RPLP0 (ribosomal protein lateral stalk subunit P0)
- RPL30 (ribosomal protein L30)
- RPL6 (ribosomal protein L6)
- RPL24 (ribosomal protein L24)
- RPL18A (ribosomal protein L18a)
- RPL27 (ribosomal protein L27)
- EIF3I (eukaryotic translation initiation factor 3 subunit I)
- RPS11 (ribosomal protein S11)
- RPL36A (ribosomal protein L36a)
- RPS15A (ribosomal protein S15a)
- DNAJC3 (DnaJ heat shock protein family (Hsp40) member C3)
- RPS7 (ribosomal protein S7)
- RPS26 (ribosomal protein S26)
- RPL15 (ribosomal protein L15)
- RPS21 (ribosomal protein S21)
- RPS6KA2 (ribosomal protein S6 kinase A2)
- RPS6KA6 (ribosomal protein S6 kinase A6)
- RPL29P33 (ribosomal protein L29 pseudogene 33)
- RPL31 (ribosomal protein L31)
- RPS6 (ribosomal protein S6)
- RPL34 (ribosomal protein L34)
- RPS17 (ribosomal protein S17)
- RPS25 (ribosomal protein S25)
- RPS18 (ribosomal protein S18)
- RPS6KA1 (ribosomal protein S6 kinase A1)
- EIF3D (eukaryotic translation initiation factor 3 subunit D)
- RPL17-C18orf32 (RPL17-C18orf32 readthrough)
- RPL26L1 (ribosomal protein L26 like 1)
- RPL27A (ribosomal protein L27a)
- RPS15 (ribosomal protein S15)
- RPL3L (ribosomal protein L3 like)
- RPS6KB2 (ribosomal protein S6 kinase B2)
- RPLP1 (ribosomal protein lateral stalk subunit P1)
- RPS23 (ribosomal protein S23)
- RPL41 (ribosomal protein L41)
- RPL23A (ribosomal protein L23a)
- RPS9 (ribosomal protein S9)
- RPL12 (ribosomal protein L12)
- RPL38 (ribosomal protein L38)
- RPS27 (ribosomal protein S27)
- RPS6KA3 (ribosomal protein S6 kinase A3)
- RPL13A (ribosomal protein L13a)
- RPL9 (ribosomal protein L9)
- RPL8 (ribosomal protein L8)
- RPL35A (ribosomal protein L35a)
- RPS4X (ribosomal protein S4 X-linked)
- RPL26 (ribosomal protein L26)
- EIF3K (eukaryotic translation initiation factor 3 subunit K)
- RPS28 (ribosomal protein S28)
- RPS14 (ribosomal protein S14)
- RPS6KB1 (ribosomal protein S6 kinase B1)
- RPL29 (ribosomal protein L29)
- RPL4 (ribosomal protein L4)
- RPL7 (ribosomal protein L7)
- RPS3A (ribosomal protein S3A)
- RPS2 (ribosomal protein S2)
- RPL17 (ribosomal protein L17)
- EIF3J (eukaryotic translation initiation factor 3 subunit J)
- RPL9P7 (ribosomal protein L9 pseudogene 7)
- GRSF1 (G-rich RNA sequence binding factor 1)
- RPL28 (ribosomal protein L28)
- EIF3B (eukaryotic translation initiation factor 3 subunit B)
- RPL21 (ribosomal protein L21)
- RPS13 (ribosomal protein S13)
- EIF3E (eukaryotic translation initiation factor 3 subunit E)
- RPS27A (ribosomal protein S27a)
- EIF3A (eukaryotic translation initiation factor 3 subunit A)
- RPS24 (ribosomal protein S24)
- EIF3H (eukaryotic translation initiation factor 3 subunit H)
- RPL19 (ribosomal protein L19)
- RPL11 (ribosomal protein L11)
- RPL22 (ribosomal protein L22)
- RPS3 (ribosomal protein S3)
- RPS4Y1 (ribosomal protein S4 Y-linked 1)
- RPL5 (ribosomal protein L5)
- RPS10 (ribosomal protein S10)
- RPL10 (ribosomal protein L10)
- EIF1AX (eukaryotic translation initiation factor 1A X-linked)
- RPS5 (ribosomal protein S5)
- RPS16 (ribosomal protein S16)
- RPL32 (ribosomal protein L32)
- RPS12 (ribosomal protein S12)
- RPL18 (ribosomal protein L18)
- RPL10A (ribosomal protein L10a)
- RPS8 (ribosomal protein S8)
- RPS19 (ribosomal protein S19)
- RPL37 (ribosomal protein L37)
- FAU (FAU ubiquitin like and ribosomal protein S30 fusion)
- RPL3 (ribosomal protein L3)
- RPS20 (ribosomal protein S20)
- RPL13 (ribosomal protein L13)
- RPLP2 (ribosomal protein lateral stalk subunit P2)
- EIF3C (eukaryotic translation initiation factor 3 subunit C)
- RPL36A-HNRNPH2 (RPL36A-HNRNPH2 readthrough)
- RPL14 (ribosomal protein L14)
- RPL35 (ribosomal protein L35)
- RPL36 (ribosomal protein L36)
- EIF3G (eukaryotic translation initiation factor 3 subunit G)
- RPSA (ribosomal protein SA)
- RPL39 (ribosomal protein L39)
- RPL37A (ribosomal protein L37a)
